Organism: Homo sapiens
Source: GenCC gene-disease validity submissions

Genes (2):
- PRUNE1 (prune exopolyphosphatase 1): strong (autosomal recessive, Ambry Genetics); strong (autosomal recessive, Labcorp Genetics (formerly Invitae)) PMID:26539891 PMID:28334956; strong (autosomal recessive, PanelApp Australia) PMID:26539891 PMID:28334956; strong (autosomal recessive, G2P) PMID:28211990 PMID:28334956; 1 more
- DOCK4 (dedicator of cytokinesis 4): strong (autosomal dominant, PanelApp Australia) PMID:38526744

Disease: neurodevelopmental disorder with microcephaly, hypotonia, and variable brain anomalies
Identifier: MONDO:0060490
